# CCDC85C

Organism: Homo sapiens
Source: Harmonizome dataset Pathway Commons Protein-Protein Interactions
Set type: interacting protein
Association: protein-protein associations from low-throughput or high-throughput protein-protein interaction data
Measurement: association by data aggregation

coiled-coil domain containing 85C.  (NCBI Entrez Gene Database, 317762)

Genes (572):
A2ML1 ABHD12 ACOT8 ACTB ADISSP ADRM1 AFG3L2 AGK AIFM1 AKAP8L ALG1 ALYREF AMOT AMOTL1 AMOTL2 ANAPC1 ANXA1 AP1G1 ARCN1 ARL8A ASPH ATP1A1 ATP1B3 ATP2A2 ATP5F1A
ATP5F1C ATP5F1D ATP5IF1 ATP5MF ATP5MG ATP5MK ATP5PB ATP5PD ATP5PF ATP5PO ATXN10 ATXN2L AUP1 AURKB AZGP1 BAG2 BAX BCAP31 BSG BZW1 C1orf35 C1QBP C3 CAD CALM1
CANX CCDC124 CCDC47 CCDC85B CCP110 CCT2 CCT3 CCT4 CCT5 CCT6A CCT7 CDC42EP1 CDCA2 CDIPT CEP192 CEP43 CEP72 CEP85 CEPT1 CFL1 CGN CHCHD3 CHCHD6 CHD4 CHP1
CLN6 CLPB CLPP CLPX CLTA CNST CNTROB COPA COPB1 COPG2 COX17 COX4I1 COX5A COX6C COXFA4 CPAP CPT2 CPVL CSE1L CSNK2A1 CSNK2B CSPP1 CSTA CTNNA1 CTNNB1
CTSD CYB5B CYB5R3 CYLD DAD1 DARS1 DDB1 DDOST DDX6 DHCR7 DHRS7 DHRS7B DNAAF10 DNAJA1 DNAJA2 DNAJA4 DNAJB1 DNAJB11 DNAJC11 DNAJC7 DOCK7 DPM1 DVL1 DVL2 DVL3
ECPAS EEF1B2 EEF1G EEF2 EIF2S1 EIF3B EIF3H EIF3I EIF4A1 EIF4ENIF1 ELOB ELOC EMD ENTR1 EPHX1 EPRS1 ERBIN ERLIN2 ERP44 ESYT2 FAF2 FAM162A FAM186B FANCD2 FANCI
FAR1 FKBP8 FOXK1 FOXK2 FUBP3 G3BP1 GANAB GATAD2A GCDH GCN1 GDI2 GGCT GID8 GIGYF1 GLUD1 GNB3 GRIP1 GTF3C1 GTF3C3 GTF3C5 GTF3C6 HACD3 HADHA HADHB HAX1
HEATR1 HIGD1A HM13 HNRNPD HNRNPDL HNRNPF HNRNPH1 HNRNPK HNRNPM HSD17B12 HSP90AA1 HSP90AB1 HSPA4 HSPA4L HSPA6 HSPBP1 HSPH1 HUWE1 HYOU1 IARS1 IFIH1 IMMT IMPDH2 IPO7 IRAK1
IRS4 JCAD KCMF1 KDELR2 KIAA1549 KIAA1671 KIF18A KPNA2 KPNB1 KRTCAP2 LAGE3 LAMP1 LARS1 LATS1 LATS2 LETM1 LIMD1 LIN7C LMAN1 LMAN2 LMTK2 LRCH2 LRPPRC LYPLAL1 LZTR1
LZTS2 M6PR MAD2L1 MAGED1 MAGED2 MAGI1 MAIP1 MARS1 MAT2A MBD3 MCM7 MGME1 MICOS13 MIPOL1 MKI67 MLF2 MLLT11 MMS19 MOB1A MPDZ MPHOSPH9 MTA1 MTA2 MTHFD2 NAP1L1
NCKAP5L NDUFA13 NDUFA5 NDUFA8 NDUFAF3 NDUFAF4 NDUFS3 NDUFS7 NF2 NHERF2 NIN NINL NIPSNAP1 NME7 NOMO3 NOTCH1 NOTCH2 NUCLEOLIN NUP205 NUP50 NUP93 OFD1 OSBPL8 OSGEP PABPC1
PAK4 PALS1 PARD3 PARP1 PATJ PAWR PCBP1 PCBP2 PCNA PCYOX1 PDLIM7 PDRG1 PDZD11 PELO PFDN2 PFDN6 PGRMC1 PGRMC2 PHB1 PHB2 PHGDH PHLDB2 PI4KA PIH1D1 PKP4
PLEKHA1 PLEKHA5 PLEKHA7 PLEKHG1 PNKD POLDIP2 POLR2E POLR2H PPP1CA PPP1CB PPP1CC PPP1R10 PPP1R11 PPP1R13B PPP1R13L PPP1R18 PPP1R2 PPP1R7 PPP1R8 PPP1R9A PPP1R9B PPP2CA PPP2CB PPP2R1A PPP2R1B
PPP2R3C PPP2R5C PPP2R5E PPP3CB PPP6C PPP6R3 PRICKLE1 PRICKLE3 PRKDC PRPF8 PSMC2 PSMC5 PSMD2 PSMD3 PSMD6 PTOV1 PTPN13 PTPN14 PTRH2 RAB10 RAB11A RAB14 RAB1B RAB21 RAB5C
RAB6A RAB7A RAD23A RADIL RAE1 RANBP1 RANBP9 RAPGEF2 RARS1 RASSF10 RASSF7 RASSF8 RASSF9 RBBP4 RBBP7 RBM15 RCN2 RFC3 RFT1 RHBDD2 RIF1 RPAP3 RPL12 RPL13 RPL15
RPL17 RPL18 RPL19 RPL21 RPL22 RPL23 RPL23A RPL24 RPL26 RPL27 RPL29 RPL3 RPL31 RPL35 RPL36 RPL4 RPL5 RPL6 RPL7 RPL8 RPLP0 RPLP1 RPLP2 RPN1 RPN2
RPS14 RPS27 RPS28 RPS3A RPS4X RPS6 RPS7 RPSA RRP1B RUVBL1 RUVBL2 S100A11 S100A14 S100A7 SACM1L SAPCD2 SCAMP3 SCO2 SCRIB SDF2L1 SDF4 SDHA SEC22B SEC61A1 SEC61B
SERBP1 SERPINB3 SERPINB4 SF3B3 SFXN1 SHOC2 SIPA1L1 SIPA1L2 SIPA1L3 SKP1 SLC16A1 SLC1A5 SLC25A1 SLC25A10 SLC25A11 SLC25A12 SLC25A13 SLC25A18 SLC25A19 SLC25A21 SLC25A22 SLC25A3 SLC25A33 SLC25A4 SLC25A5
SLC25A6 SLC2A1 SLC37A4 SLC39A7 SLC3A2 SLC7A5 SMC3 SMC4 SMR3B SNRPF SORBS1 SPICE1 SPRR2E SPTLC1 SRPRB SRRM2 SRSF2 SSR1 SSR3 SSR4 SSX2IP ST13 STAT1 STAT2 STAT3
STIP1 STOML2 STT3A STUB1 STXBP4 SV2A SYNGR1 SYNJ2BP TAGLN2 TARS2 TBK1 TBKBP1 TCHP TCOF1 TCP1 TECR TES TFRC THOC2 TIMM10 TIMM13 TIMM23 TIMM50 TIMMDC1 TJP1
TJP2 TLN2 TM9SF2 TMED10 TMED2 TMEM109 TMEM205 TMEM33 TMPO TMX1 TNPO2 TNPO3 TNRC6B TNS2 TOMM22 TOMM70 TOX4 TP53 TP53BP2 TPRN TRAFD1 TRAP1 TRIM28 TTC1 TUBA1A
TUBA1B TUBA1C TUBB TUBB2A TUBB2B TUBB3 TUBB4A TUBB4B TUBB6 TXN UBE2C UBE2S UFL1 UQCRC1 UQCRC2 URI1 USP54 USP7 USP9X VAMP3 VANGL1 VAPA VAT1 VCL VCP
VDAC1 VDAC2 VIM WBP2 WDR6 WDR82 XPO1 XPO5 XPOT XRCC5 XRCC6 YAP1 YBX1 YLPM1 YWHAB YWHAE YWHAH YWHAQ YWHAZ ZFYVE9 ZMPSTE24 ZNG1F

Link: http://www.ncbi.nlm.nih.gov/gene/317762
